Pathway: TGF_beta_Receptor
Species: Homo sapiens
Database: NetPath, Enrichment Map gene sets

Genes (120):
- ANAPC1 (anaphase promoting complex subunit 1)
- ANAPC10 (anaphase promoting complex subunit 10)
- ANAPC2 (anaphase promoting complex subunit 2)
- ANAPC5 (anaphase promoting complex subunit 5)
- ANAPC7 (anaphase promoting complex subunit 7)
- ARRB2 (arrestin beta 2)
- ATF2 (activating transcription factor 2)
- ATF3 (activating transcription factor 3)
- BRCA1 (BRCA1 DNA repair associated)
- BTRC (beta-transducin repeat containing E3 ubiquitin protein ligase)
- CCNB2 (cyclin B2)
- CCND1 (cyclin D1)
- CCNE1 (cyclin E1)
- CD44 (CD44 molecule (IN blood group))
- CDC23 (cell division cycle 23)
- CDK4 (cyclin dependent kinase 4)
- CDK6 (cyclin dependent kinase 6)
- CDKN1A (cyclin dependent kinase inhibitor 1A)
- CITED1 (Cbp/p300 interacting transactivator with ED-rich tail 1)
- COPS5 (COP9 signalosome subunit 5)
- CRK (CRK proto-oncogene, adaptor protein)
- CTCF (CCCTC-binding factor)
- CTNNA1 (catenin alpha 1)
- CTNNA2 (catenin alpha 2)
- DCP1A (decapping mRNA 1A)
- DYNLRB2 (dynein light chain roadblock-type 2)
- E2F4 (E2F transcription factor 4)
- EID2 (EP300 interacting inhibitor of differentiation 2)
- EIF3I (eukaryotic translation initiation factor 3 subunit I)
- ENG (endoglin)
- EWSR1 (EWS RNA binding protein 1)
- FKBP1A (FKBP prolyl isomerase 1A)
- FNTA (farnesyltransferase, CAAX box, subunit alpha)
- FOS (Fos proto-oncogene, AP-1 transcription factor subunit)
- FOSB (FosB proto-oncogene, AP-1 transcription factor subunit)
- FOXO1 (forkhead box O1)
- FOXO3 (forkhead box O3)
- FOXO4 (forkhead box O4)
- FZR1 (fizzy and cell division cycle 20 related 1)
- GSK3B (glycogen synthase kinase 3 beta)
- HDAC1 (histone deacetylase 1)
- HNF4A (hepatocyte nuclear factor 4 alpha)
- HOXA9 (homeobox A9)
- HSPA8 (heat shock protein family A (Hsp70) member 8)
- IRF2BP1 (interferon regulatory factor 2 binding protein 1)
- JUN (Jun proto-oncogene, AP-1 transcription factor subunit)
- JUNB (JunB proto-oncogene, AP-1 transcription factor subunit)
- JUND (JunD proto-oncogene, AP-1 transcription factor subunit)
- KAT2B (lysine acetyltransferase 2B)
- MAP2K3 (mitogen-activated protein kinase kinase 3)
- MAP2K6 (mitogen-activated protein kinase kinase 6)
- MAP4K1 (mitogen-activated protein kinase kinase kinase kinase 1)
- MAPK1 (mitogen-activated protein kinase 1)
- MAPK3 (mitogen-activated protein kinase 3)
- MEF2C (myocyte enhancer factor 2C)
- MYC (MYC proto-oncogene, bHLH transcription factor)
- NCOA1 (nuclear receptor coactivator 1)
- NFYA (nuclear transcription factor Y subunit alpha)
- NFYB (nuclear transcription factor Y subunit beta)
- NFYC (nuclear transcription factor Y subunit gamma)
- NUP153 (nucleoporin 153)
- NUP214 (nucleoporin 214)
- PARD6A (par-6 family cell polarity regulator alpha)
- PDPK1 (3-phosphoinositide dependent protein kinase 1)
- PIK3CA (phosphatidylinositol-4,5-bisphosphate 3-kinase catalytic subunit alpha)
- PIK3R1 (phosphoinositide-3-kinase regulatory subunit 1)
- PIK3R2 (phosphoinositide-3-kinase regulatory subunit 2)
- PJA1 (praja ring finger ubiquitin ligase 1)
- PML (PML nuclear body scaffold)
- PPP1R15A (protein phosphatase 1 regulatory subunit 15A)
- PPP2R2A (protein phosphatase 2 regulatory subunit Balpha)
- PRKAR1B (protein kinase cAMP-dependent type I regulatory subunit beta)
- PXN (paxillin)
- RB1 (RB transcriptional corepressor 1)
- RBL2 (RB transcriptional corepressor like 2)
- RBX1 (ring-box 1)
- RUNX1 (RUNX family transcription factor 1)
- RUNX2 (RUNX family transcription factor 2)
- RUNX3 (RUNX family transcription factor 3)
- SAMD3 (sterile alpha motif domain containing 3)
- SDC2 (syndecan 2)
- SIK1 (salt inducible kinase 1)
- SKI (SKI proto-oncogene)
- SKP1 (S-phase kinase associated protein 1)
- SMAD4 (SMAD family member 4)
- SMAD6 (SMAD family member 6)
- SMURF1 (SMAD specific E3 ubiquitin protein ligase 1)
- SNIP1 (Smad nuclear interacting protein 1)
- SNW1 (SNW domain containing 1)
- SNX1 (sorting nexin 1)
- SNX2 (sorting nexin 2)
- SNX4 (sorting nexin 4)
- SNX6 (sorting nexin 6)
- SOX9 (SRY-box transcription factor 9)
- SP1 (Sp1 transcription factor)
- SPARC (secreted protein acidic and cysteine rich)
- SPTBN1 (spectrin beta, non-erythrocytic 1)
- STAMBPL1 (STAM binding protein like 1)
- STK11 (serine/threonine kinase 11)
- STK11IP (serine/threonine kinase 11 interacting protein)
- SUMO1 (small ubiquitin like modifier 1)
- TAB1 (TGF-beta activated kinase 1 (MAP3K7) binding protein 1)
- TFDP1 (transcription factor Dp-1)
- TFDP2 (transcription factor Dp-2)
- TGFB1 (transforming growth factor beta 1)
- TGFBR2 (transforming growth factor beta receptor 2)
- TGFBR3 (transforming growth factor beta receptor 3)
- TP73 (tumor protein p73)
- UBE2D1 (ubiquitin conjugating enzyme E2 D1)
- UBE2D2 (ubiquitin conjugating enzyme E2 D2)
- UBE2D3 (ubiquitin conjugating enzyme E2 D3)
- UBE2I (ubiquitin conjugating enzyme E2 I)
- VDR (vitamin D receptor)
- VPS39 (VPS39 subunit of HOPS complex)
- WWTR1 (WW domain containing transcription regulator 1)
- XPO4 (exportin 4)
- YAP1 (Yes1 associated transcriptional regulator)
- ZEB2 (zinc finger E-box binding homeobox 2)
- ZFYVE16 (zinc finger FYVE-type containing 16)
- ZFYVE9 (zinc finger FYVE-type containing 9)
